Organism: Canis lupus familiaris
Source: Gene Ontology annotations
Aspect: biological process
Evidence codes: IBA biological aspect of ancestor; IEA electronic annotation; ISS sequence or structural similarity

Genes annotated directly (5):
- EPO (erythropoietin): involved in, IEA; ISS; IBA
- EPOR (erythropoietin receptor): involved in, IBA; IEA
- JAK2 (Janus kinase 2): involved in, IEA
- KIT (KIT proto-oncogene, receptor tyrosine kinase): involved in, ISS; IEA
- RHEX (regulator of hemoglobinization and erythroid cell expansion): involved in, IEA

GO term: erythropoietin-mediated signaling pathway
The series of molecular signals initiated by erythropoietin (EPO) binding to the erythropoietin receptor (EPO-R) on the surface of a target cell, and ending with the regulation of a downstream cellular process, e.g. transcription.
Identifier: GO:0038162
Synonyms: EPO-R signaling pathway; erythropoietin receptor signaling pathway
Parent terms: is a cytokine-mediated signaling pathway; part of cellular response to erythropoietin
